Organism: Homo sapiens
Source: DisGeNET, all sources
Class: Disease or Syndrome

Score 0.3 or more (3):
IFNA2 HP ITGB6

Score 0.1 to 0.3 (29):
- PPARA (peroxisome proliferator activated receptor alpha)
- ITPA (inosine triphosphatase)
- IFNL3 (interferon lambda 3)
- IFNL4 (interferon lambda 4 (gene/pseudogene))
- HLA-DRB1 (major histocompatibility complex, class II, DR beta 1)
- DEPDC5 (DEP domain containing 5, GATOR1 subcomplex subunit)
- DDRGK1 (DDRGK domain containing 1)
- AFP (alpha fetoprotein)
- FBL (fibrillarin rRNA 2'-O-methyltransferase)
- GPT (glutamic--pyruvic transaminase)
- HFE (homeostatic iron regulator)
- IFNA1 (interferon alpha 1)
- IFNA13 (interferon alpha 13)
- IFNB1 (interferon beta 1)
- IFNG (interferon gamma)
- IL6 (interleukin 6)
- IL10 (interleukin 10)
- CXCL10 (C-X-C motif chemokine ligand 10)
- NOTCH4 (notch receptor 4)
- PAEP (progestagen associated endometrial protein)
- TGFB1 (transforming growth factor beta 1)
- TNF (tumor necrosis factor)
- ADIPOQ (adiponectin, C1Q and collagen domain containing)
- ADAMTS2 (ADAM metallopeptidase with thrombospondin type 1 motif 2)
- EFCAB14 (EF-hand calcium binding domain 14)
- PLIN3 (perilipin 3)
- DNAAF9 (dynein axonemal assembly factor 9)
- PNPLA3 (patatin like domain 3, 1-acylglycerol-3-phosphate O-acyltransferase)
- MIR122 (microRNA 122)

Score below 0.1, mostly text-mined (398):
IL2, CCR5, SOCS3, CYP2D6, VDR, HAMP, CD81, IL18, LGALS3BP, SPP1, TLR3, TM6SF2, FAS, DPP4, KIR3DL1, CCL5, TLR2, VIPR1, CNR2, CTLA4, CYP27B1, CXCR3, HLA-C, IFNAR2, IRF1,
KRAS, MBL2, MTHFR, MTTP, CXCL11, STAT1, TP53, TLR7, UGT1A1, RBM45, MICA, ALB, APOB, APOE, CYP2E1, EPO, IGF1, IL1B, IL4, CXCL8, KRT18, LGALS9, EIF2AK2, RBP4, ABCB11,
SOCS1, HPGDS, IL21, REXO1L1P, IFNL1, SERPINA13P, AGT, BCL2, CD14, TNFRSF8, CHI3L1, CLTC, CR1, CCN2, CTNNB1, SLC29A1, GC, GEM, HLA-DQA1, HLA-DQB1, HMOX1, IFNAR1, IGF1R, IL2RA, IL7,
KLRD1, LEP, LPL, MIA2, MMP9, MT-CO2, MX1, NCAM1, OGG1, ENPP2, ABCB1, PSMB8, PTGS2, PTX3, CCL2, CXCL12, SLC4A1, TFRC, TGFA, TNFRSF1A, TPO, XRCC1, CD163, RNF7, TRIM22,
KLRK1, RIGI, SLC17A5, TBX21, IL22, FOXP3, ERVK-6, MBOAT7, HAVCR2, KLRC4-KLRK1, MTCO2P12, LINC02605, ADM, AGA, AGTR1, ALAS2, APOC3, FASLG, BACH1, CXCR5, C3, CASP3, CAT, CD247, CD27,
CD36, SCARB1, CD38, CD40LG, CD68, CD69, CDK2, CDKN2A, CCR1, CCR7, ACKR2, CMKLR1, ABCC2, CNR1, MAP3K8, CPS1, CPT1A, CRHR2, CRK, CRP, MAPK14, CSF2, CST3, CX3CR1, CYP1A1,
CYP2B6, CYP3A4, CYP24A1, DDX5, DECR1, DEFB1, DEFB4A, DHCR7, DHFR, NQO1, EGF, EGFR, MARK2, ENG, ERG, ESR1, ETFA, F2R, FAT1, FBP1, FCAR, FCGR3A, FDFT1, FGF2, FH,
FOXM1, FOXO3, FOS, MTOR, GAD1, GGT1, CBLIF, GNB1, GOT2, GPX1, GSR, GSTM1, GSTM2, GSTP1, GZMA, GZMB, HBB, HDAC1, HGF, HLA-A, HLA-B, HLA-DPA1, HLA-DPB1, HLA-DRB3, HLA-E,
HMGCR, HSPA1A, HSPA1B, HSPG2, HTR1A, TNC, IFI35, IFNA4, IFNGR1, IFNGR2, IL1A, IL1R1, IL1RN, IL5, IL7R, CXCR2, IL15, IL15RA, TNFRSF9, IL17A, IDO1, IRF2, IRF7, ISG20, JUN,
KDR, KIR2DL2, KIR2DL3, KLRC1, KNG1, KRT8, LAMB2, LBP, LDLR, LTA, SMAD2, SMAD3, MDM2, CXCL9, MMP1, MMP2, MPO, MPP1, NUDT1, MUC1, MUTYH, NFE2L2, NFKB1, GNE, NOS2,
NOTCH1, NOTCH2, OAS1, OAS2, OTC, P4HB, SERPINE1, ABCB4, SERPINA1, PLXNB1, PMM1, POLR2L, POMC, POU2F1, PTPA, MAPK1, RELN, PSMD3, PSMD12, PTPN2, RARRES2, RNASEL, ABCE1, S100A9, CCL3L1,
CCL4, CCL8, CCL18, CCL21, SLC6A4, SLC11A1, SLC22A1, SMPD1, FSCN1, SOD2, STAT3, STAT4, STAT5A, STAT5B, TAP1, TAP2, TGFB2, TIMP1, TLL1, TLR4, TMSB4X, TRAF6, TULP1, TNFSF4, TXN,
UBE2B, VEGFA, VIM, WAS, TRIM26, CXCR4, MAPKAPK3, AIMP2, RECK, PIK3R3, AOC3, TNFSF14, NR1I2, SLC28A2, GRAP2, CCL4L2, ISG15, MAFB, IL18BP, OPTN, MERTK, AHSA1, TXNIP, YME1L1, HPSE,
HCP5, POLG2, KLF12, SPEN, SMG1, TBC1D9, RNF19A, KRT23, POLDIP2, PTPN22, GALNT8, IL37, CD274, SLC40A1, ERVW-1, ZNF354C, CD209, SOCS7, NOX4, IL21R, DERL2, ADIPOR1, TLR8, DDX41, IL23A,
AKR1B10, TWSG1, MAVS, KLHL1, GER, SLC28A3, SMOC1, IFIH1, SLC52A2, ADIPOR2, CYBRD1, HM13, BRIP1, TRIM5, RSAD2, BOC, CYP2R1, CYCSP25, PWAR1, IFNLR1, TMPRSS6, DDX53, BMPER, CISD3, H3P44,
TBPL2, CCL4L1, MIR106A, MIR146A, MIR17, MIR196A1, MIR21, MIR224, MIR23B, MIR99A, HYCC1, UCA1, GGTLC5P, GGTLC3, GGT2P, CCR2, GGTLC4P, SYCE1L, KIR2DS2, CD24, DEFB4B, ERVK-20, ERVK-32

Disease: Hepatitis C, Chronic
UMLS: C0524910
